GO term: tRNA-specific adenosine-37 deaminase activity
Species: Xenopus laevis
Database: Gene Ontology annotations
Description: Catalysis of the reaction: adenosine-37 + H2O = inosine-37 + NH4+, in a tRNA-Ala molecule.
Identifier: GO:0043829
Synonyms: tRNA(Ala)-A37 deaminase activity; tRNA-specific adenosine deaminase 1
Parent terms: is a tRNA-specific adenosine deaminase activity
Aspect: molecular function
Evidence codes: IEA electronic annotation

Genes annotated directly (1):
- adat1.S (adenosine deaminase, tRNA-specific 1 S homeolog): enables, IEA
